# PIGK

Organism: Homo sapiens
Source: Harmonizome dataset Pathway Commons Protein-Protein Interactions
Set type: interacting protein
Association: protein-protein associations from low-throughput or high-throughput protein-protein interaction data
Measurement: association by data aggregation

phosphatidylinositol glycan anchor biosynthesis, class K. This gene encodes a member of the cysteine protease family C13 that is involved in glycosylphosphatidylinositol (GPI)-anchor biosynthesis. The GPI-anchor is a glycolipid found on many blood cells and serves to anchor proteins to the cell surface. This protein is a member of the multisubunit enzyme, GPI transamidase and is thought to be its enzymatic component. GPI transamidase mediates GPI anchoring in the endoplasmic reticulum, by catalyzing the transfer of fully assembled GPI units to proteins. [provided by RefSeq, Jul 2008] (NCBI Entrez Gene Database, 10026)

Genes (417):
AAK1, ABCD3, ACACA, ACOX1, ACTN4, AHNAK, AIMP1, AIMP2, ALB, ALDH3A2, ALPP, ALYREF, ANP32A, ANXA1, ANXA2, AP2A1, AP2B1, AP2M1, ARFGEF2, ARG1, ASAH1, ATP2A2, ATP5F1A, ATP5F1B, AURKA,
AURKB, AZI2, BCAP31, BMP2K, CAD, CALCOCO2, CALR, CAMK1D, CAMK2D, CAMK2G, CAMKK2, CANX, CAPRIN1, CAT, CAVIN1, CCT2, CCT3, CCT4, CCT6A, CCT7, CDK3, CHLSN, CHMP2A, CKAP4, CLTC,
COPA, COPB1, COPB2, COPE, CSE1L, CSNK2A1, DARS1, DCD, DDB1, DDOST, DDR1, DDX20, DDX21, DDX5, DHX15, DHX9, DLAT, DLST, DNAJC13, DSC1, DSG1, DSP, DYNC1H1, DYNC1I2, DYNC1LI1,
DYNC1LI2, DYNLL1, ECPAS, EEF1D, EEF1G, EEF2, EFTUD2, EIF3A, EIF3B, EIF3C, EIF3D, EIF3E, EIF3G, EIF3H, EIF3I, EIF3L, EIF4G1, ELAVL1, ENO1, EPPK1, EPRS1, EWSR1, EXOSC10, EZR, FAM120A,
FASN, FBXO22, FBXO6, FER, FLG2, FLII, FLNA, FLNB, FUS, GAK, GANAB, GAPDH, GCN1, GEMIN4, GEMIN5, GNL3, GOLGB1, GPAA1, GPRC5A, GRWD1, GSK3A, GSK3B, GSN, GTF2I, GYS1,
H4C6, HACD3, HDAC6, HMGB1, HNRNPA1, HNRNPA2B1, HNRNPA3, HNRNPC, HNRNPD, HNRNPF, HNRNPH1, HNRNPK, HNRNPL, HNRNPM, HNRNPR, HNRNPU, HRNR, HSD17B4, HSP90AA1, HSP90AB1, HSP90B1, HSPA1B, HSPA4, HSPA5, HSPA8,
HSPA9, HSPB1, HSPD1, HSPH1, IARS1, IDS, IGF2BP1, IGF2BP3, IKBKE, ILF2, ILF3, IPO7, IQGAP1, JUP, KARS1, KPNB1, KRT1, KRT10, KRT13, KRT14, KRT15, KRT16, KRT17, KRT18, KRT19,
KRT2, KRT4, KRT5, KRT6A, KRT6B, KRT7, KRT77, KRT78, KRT8, KRT80, KRT9, KTN1, LAMB2, LARP1, LARP4B, LARS1, LGALS3BP, LIMA1, LYZ, MAP1B, MAP3K11, MAPK14, MAPK8, MARK2, MARK3,
MARK4, MARS1, MDN1, MELK, MLEC, MRE11, MSH6, MVP, MYH9, MYL6, NAP1L1, NAT10, NONO, NOP2, NPM1, NQO2, NSUN2, NUAK1, NUCLEOLIN, NUMA1, PABPC1, PABPC4, PDIA4, PDPK1, PHB1,
PIGS, PIGT, PIGU, PIM1, PKM, PKN1, PKN2, PLAUR, PLEC, POLR1A, POLR1C, PPIA, PPL, PRDX1, PRKAA1, PRKAA2, PRKAB1, PRKAB2, PRKACA, PRKAG1, PRKAG2, PRKCA, PRKCD, PRKCSH, PRKDC,
PRMT1, PRPF19, PRPF6, PRPF8, PSMA2, PSMA4, PSMA6, PSMA7, PSMB1, PSMB4, PSMC1, PSMC2, PSMC3, PSMC4, PSMC5, PSMC6, PSMD1, PSMD11, PSMD12, PSMD13, PSMD2, PSMD3, PSMD4, PTK2B, PUF60,
QARS, RACK1, RAN, RANBP2, RANGAP1, RARS1, RBBP7, RPL10, RPL10A, RPL11, RPL12, RPL13, RPL13A, RPL14, RPL15, RPL17, RPL18, RPL18A, RPL19, RPL22, RPL23, RPL23A, RPL24, RPL27, RPL27A,
RPL3, RPL30, RPL31, RPL35A, RPL37A, RPL4, RPL5, RPL6, RPL7, RPL7A, RPL8, RPLP0, RPLP1, RPN1, RPN2, RPS10, RPS11, RPS12, RPS13, RPS14, RPS15A, RPS16, RPS18, RPS19, RPS2,
RPS20, RPS21, RPS23, RPS24, RPS25, RPS26, RPS27, RPS28, RPS29, RPS3, RPS3A, RPS4X, RPS5, RPS6, RPS6KA1, RPS6KA3, RPS6KA4, RPS6KA6, RPS7, RPS8, RPS9, RPSA, RRBP1, RUVBL1, RUVBL2,
S100A8, S100A9, SERBP1, SF3A1, SF3B1, SF3B2, SF3B3, SF3B4, SFPQ, SGPL1, SIK2, SIK3, SMC4, SNRNP200, SNRPD2, SNRPD3, SPR, SPTAN1, SPTBN1, SQSTM1, SRP14, SRP9, SRPK1, STAU1, STK10,
STK3, STK4, STRAP, SUB1, SURF4, SYK, SYNCRIP, TANK, TBK1, TBKBP1, TCP1, TFG, TGM3, TMED10, TMED2, TMED9, TNIK, TNK1, TNK2, TNPO1, TP53BP1, TPR, TRIM28, TUBA1B, TUBA1C,
TUBA4A, TUBB, TUBB4B, UBA52, UBC, ULBP2, ULK3, UPF1, VCP, XPO1, XRCC6, YBEY, YBX1, YWHAE, YWHAG, YWHAQ, YWHAZ

Link: http://www.ncbi.nlm.nih.gov/gene/10026
